# immune receptor activity

Organism: Homo sapiens
Source: Gene Ontology annotations
Aspect: molecular function
Evidence codes: IBA biological aspect of ancestor; IDA direct assay; NAS non-traceable author statement

Receiving a signal and transmitting it in a cell to initiate an immune response.

Genes annotated directly (2):
- FCGR3A (Fc gamma receptor IIIa): enables, IDA PMID:10318937
- NCR3 (natural cytotoxicity triggering receptor 3): enables, IDA (part of NK T cell activation; occurs in mature NK T cell; occurs in plasma membrane) PMID:15294952; IDA (part of NK T cell activation; occurs in mature NK T cell; occurs in plasma membrane) PMID:18852879; IDA (part of NK T cell activation; occurs in mature NK T cell; occurs in plasma membrane) PMID:19528259

Genes annotated directly: enables, IBA (29):
- A0A191URJ7
- A0A1W2PQF6
- A0A1W2PRS3
- A0A2R8YCY7
- A0A5F9Z9Y6
- A0A5F9ZH88
- FCAR (Fc alpha receptor)
- GP6 (glycoprotein VI platelet)
- KIR2DL1 (killer cell immunoglobulin like receptor, two Ig domains and long cytoplasmic tail 1)
- KIR2DL2 (killer cell immunoglobulin like receptor, two Ig domains and long cytoplasmic tail 2)
- KIR2DL3 (killer cell immunoglobulin like receptor, two Ig domains and long cytoplasmic tail 3)
- KIR2DL5A (killer cell immunoglobulin like receptor, two Ig domains and long cytoplasmic tail 5A)
- KIR2DL5B (killer cell immunoglobulin like receptor, two Ig domains and long cytoplasmic tail 5B)
- KIR2DP1 (killer cell immunoglobulin like receptor, two Ig domains pseudogene 1)
- KIR2DS1 (killer cell immunoglobulin like receptor, two Ig domains and short cytoplasmic tail 1)
- KIR2DS2 (killer cell immunoglobulin like receptor, two Ig domains and short cytoplasmic tail 2)
- KIR2DS3 (killer cell immunoglobulin like receptor, two Ig domains and short cytoplasmic tail 3)
- KIR2DS4 (killer cell immunoglobulin like receptor, two Ig domains and short cytoplasmic tail 4 (gene/pseudogene))
- KIR2DS5 (killer cell immunoglobulin like receptor, two Ig domains and short cytoplasmic tail 5)
- KIR3DL1 (killer cell immunoglobulin like receptor, three Ig domains and long cytoplasmic tail 1)
- KIR3DL2 (killer cell immunoglobulin like receptor, three Ig domains and long cytoplasmic tail 2)
- KIR3DL3 (killer cell immunoglobulin like receptor, three Ig domains and long cytoplasmic tail 3)
- KIR3DP1 (killer cell immunoglobulin like receptor, three Ig domains pseudogene 1)
- KIR3DS1 (killer cell immunoglobulin like receptor, three Ig domains and short cytoplasmic tail 1)
- KIR3DX1 (killer cell immunoglobulin like receptor, three Ig domains X1 (pseudogene))
- LAIR1 (leukocyte associated immunoglobulin like receptor 1)
- LAIR2 (leukocyte associated immunoglobulin like receptor 2)
- LOC128966728 (putative killer cell immunoglobulin-like receptor like protein KIR3DP1)
- NCR1 (natural cytotoxicity triggering receptor 1)

Complexes and other annotated entities (1):
- Interleukin-19 receptor-ligand complex: enables, NAS PMID:33776998

Further genes annotated to more specific terms (162):
ACKR1, ACKR2, ACKR3, ACKR4, C3AR1, C5AR1, C5AR2, CCR1, CCR10, CCR2, CCR3, CCR4, CCR5, CCR6, CCR7, CCR8, CCR9, CCRL2, CD160, CD200R1, CD247, CD3D, CD3E, CD3G, CD4,
CD44, CD74, CMKLR1, CNTFR, CR1, CR2, CRLF1, CRLF2, CSF2RA, CSF2RB, CSF3R, CTSH, CX3CR1, CXCR1, CXCR2, CXCR3, CXCR4, CXCR5, CXCR6, EBI3, EPOR, F3, FCER1A, FCER1G, FCER2,
FCGR1A, FCGR1BP, FCGR2A, FCGR2B, FCGR2C, FCGR3B, FCMR, FLT3, FPR1, FPR2, FPR3, FZD4, GFRA1, GFRA2, GFRA3, GFRA4, GFRAL, GHR, GPR17, GPR25, GPR32, GPR32P1, GPR33, GPR35, GPR75,
HLA-DOA, HLA-DOB, HLA-DPA1, HLA-DQA1, HLA-DQA2, HLA-DQB1, HLA-DQB2, HLA-DRB3, IFNAR1, IFNAR2, IFNGR1, IFNGR2, IFNLR1, IL10RA, IL10RB, IL11RA, IL12B, IL12RB1, IL12RB2, IL13RA1, IL13RA2, IL15RA, IL17RA, IL17RB, IL17RC,
IL17RD, IL17RE, IL17REL, IL18R1, IL18RAP, IL1R1, IL1R2, IL1RAP, IL1RAPL2, IL20RA, IL20RB, IL21R, IL22RA1, IL22RA2, IL23R, IL27RA, IL2RA, IL2RB, IL2RG, IL31RA, IL33R, IL36R, IL3RA, IL4R, IL5RA,
IL6R, IL6ST, IL7R, IL9R, KIR2DL4, KLRC1, KLRC2, KLRC3, KLRC4, KLRD1, KLRF1, KLRK1, LEPR, LIFR, LILRA1, LILRA2, LILRA3, LILRA4, LILRA5, LILRA6, LILRB1, LILRB2, LILRB3, LILRB4, LILRB5,
MAS1, MFSD6, MPL, MR1, MRGPRX1, MRGPRX2, OSMR, PIGR, PRLR, TRAC, TRB, XCR1

Identifier: GO:0140375
Parent terms: is a signaling receptor activity
Child terms with annotated genes: complement receptor activity (12); cytokine receptor activity (102); immunoglobulin receptor activity (14); MHC class I receptor activity (20); MHC class Ib receptor activity (9); MHC class II receptor activity (14)
